Disease: acrofrontofacionasal dysostosis 1
Species: Danio rerio
Database: Alliance of Genome Resources disease annotations
Description: An acrofrontofacionasal dysostosis that is characterized by intellectual disability, short stature, hypertelorism, broad notched nasal tip, cleft lip palate, postaxial camptobrachypolysyndactyly, fibular hypoplasia and anomalies of foot structure.
Identifier: DOID:0060226
Synonyms: acro fronto facio nasal dysostosis; acrofrontofacionasal dysostosis syndrome; AFFN dysostosis; cleft lip-palate with frontonasal dysostosis and postaxial polysyndactyly; polysyndactyly, postaxial, frontonasal dysostosis, and cleft lip-palate; Richieri-Costa-Colletto syndrome
Parent terms: is a acrofrontofacionasal dysostosis
Evidence codes: IEA electronic annotation

Associated genes (1):
- pigb (phosphatidylinositol glycan anchor biosynthesis, class B): implicated via orthology, IEA based on PIGB (Hsa)
